# Benzyl butyl phthalate

Organism: Homo sapiens
Source: DSigDB
Evidence: PubChem bioassay activity

Targets (2):
- ESR1 (estrogen receptor 1): Potency 6.3096 uM; Potency 10.0 uM; Potency 10.8707 uM; Potency 13.6576 uM
- TSHR (thyroid stimulating hormone receptor): Potency 15.8489 uM
